# neutrophil-mediated killing of gram-positive bacterium (GO:0070946)

Organism: Mus musculus
Source: miEAA, GO Annotations indirect mature

microRNAs (1):
mmu-miR-448-3p
